# CENPE

Organism: Homo sapiens
Source: miEAA, miRTarBase mature

microRNAs (2):
- hsa-miR-215-5p
- hsa-miR-192-5p
